Organism: Mus musculus
Source: Mouse Genome Informatics, Mammalian Phenotype annotations of single-gene genotypes

Genes whose perturbation gives this phenotype (3):
- Lyn (Lyn proto-oncogene, Src family tyrosine kinase): Lyn<weeb>/Lyn<weeb> PMID:19150426
- Slc4a4 (solute carrier family 4 (anion exchanger), member 4): Slc4a4<tm1Ges>/Slc4a4<tm1Ges> PMID:17192275
- Bcl3 (B cell leukemia/lymphoma 3): Bcl3<tm1Sbn>/Bcl3<tm1Sbn> PMID:9133427

Phenotype: disorganized spleen B cell follicle
derangement of the normal pattern of B cells within the follicles of the spleen
Identifier: MP:0014350
Synonyms: disorganized spleen B lymphocyte follicles; splenic B cell follicle disorganization
Parent terms: is a abnormal spleen B cell follicle morphology
